# gga-miR-1467-5p

Organism: Gallus gallus
Source: miRDB v6.0
Method: targets predicted by MirTarget, scored from 50 to 100; a score above 80 is most likely real

Predicted targets, score 80 to 90 (70):
PNLIPRP3, SLC1A3, CD24, PRKD1, SLC23A2, COL9A2, DDA1, KLF7, NDUFAF7, NDFIP2, ATP10D, NDNF, CSRNP2, CPM, BCKDHB, OXCT1, PGD, MIPOL1, MRPL53, TXN2, ACAP3, ARL8B, CEP128, ARHGEF9, MTMR4,
ATP10B, SYT11, CDC50A, SMARCB1, FRY, LOC419171, WIPF1, AHSG, SMAD7B, RGP1, CD200R1B, FBXO11, NFASC, SLC22A23, IMPA2, PXDC1, LPCAT2, PLPPR5, PRPF38B, SEMA3D, CCKAR, DIABLO, CTNNB1, RHOBTB3, ZDHHC1,
NABP1, HTR1D, DCAF7, XKR6, STRBP, MPZL2, YBX3, MLEC, TRIM36, ZXDC, GANC, CCSER1, EML4, WDR4, ZC3H12B, SNX21, RAD51B, RIMS4, PLCXD2, MTA3

Predicted targets, score 90 to 100 (24):
- ADAM12 (ADAM metallopeptidase domain 12)
- ANKRD54 (ankyrin repeat domain 54)
- CHDSD (chicken D-serine dehydratase)
- CHGA (chromogranin A)
- CLEC16A (C-type lectin domain family 16 member A)
- DARS2 (aspartyl-tRNA synthetase 2, mitochondrial)
- ELK4 (ELK4, ETS transcription factor)
- EYA3 (EYA transcriptional coactivator and phosphatase 3)
- FBXL5 (F-box and leucine rich repeat protein 5)
- FZD3 (frizzled class receptor 3)
- IQSEC3 (IQ motif and Sec7 domain 3)
- KCTD2 (potassium channel tetramerization domain containing 2)
- KIAA0930 (KIAA0930)
- MPPE1 (metallophosphoesterase 1)
- NBEA (neurobeachin)
- NUDT5 (nudix hydrolase 5)
- PDZD11 (PDZ domain containing 11)
- RNF7 (ring finger protein 7)
- SCAI (suppressor of cancer cell invasion)
- SLC6A6 (solute carrier family 6 member 6)
- STXBP5 (syntaxin binding protein 5)
- TMPRSS2 (transmembrane serine protease 2)
- WDR24 (WD repeat domain 24)
- WNT11 (Wnt family member 11)

Transcript models since retired from RefSeq, score 80 or more (46):
- XM_015279848
- XM_015296523
- XM_015296473
- XM_015279846
- XM_015296771
- XM_015282478
- XM_015279847
- XM_015298378
- XM_015280412
- XM_004936975
- XM_015277530
- XM_015280830
- XM_015299788
- XM_015297523
- XM_015296341
- XM_015285802
- XM_015293090
- XM_004937738
- XM_015296387
- XM_015280833
- XM_015287755
- XM_015280834
- XM_015274891
- XM_015273372
- XM_422589
- XM_015280831
- XM_015277319
- XM_015281142
- XM_015289445
- XM_015297521
- XM_015288220
- XM_417474
- XM_015299362
- XM_015277523
- XM_015299236
- XM_015285949
- XM_015283456
- XM_015283457
- XM_015297522
- XM_004944097
- XM_015293097
- XM_015281298
- XM_015298131
- XM_015296422
- XM_015279844
- XM_015280829
